microRNA set: INTS10
Species: Homo sapiens
Database: miEAA, miRTarBase mature

microRNAs (4):
hsa-miR-34a-5p, hsa-miR-455-3p, hsa-miR-155-5p, hsa-miR-1229-3p
